acute-phase response (GO:0006953)
Homo sapiens, miEAA, GO Annotations indirect mature

microRNAs (287):
hsa-let-7a-5p, hsa-let-7b-5p, hsa-let-7c-3p, hsa-let-7c-5p, hsa-let-7d-5p, hsa-let-7e-5p, hsa-let-7f-5p, hsa-let-7g-5p, hsa-let-7i-5p, hsa-miR-1-3p, hsa-miR-106a-5p, hsa-miR-107, hsa-miR-10a-5p, hsa-miR-1184, hsa-miR-1224-5p, hsa-miR-124-3p, hsa-miR-125a-3p, hsa-miR-125b-5p, hsa-miR-126-5p, hsa-miR-1267, hsa-miR-1273c, hsa-miR-1273h-5p, hsa-miR-1277-3p, hsa-miR-128-3p, hsa-miR-1288-5p,
hsa-miR-129-5p, hsa-miR-1292-3p, hsa-miR-1295b-3p, hsa-miR-1304-3p, hsa-miR-1304-5p, hsa-miR-1307-3p, hsa-miR-130b-5p, hsa-miR-132-3p, hsa-miR-136-5p, hsa-miR-142-3p, hsa-miR-146a-5p, hsa-miR-146b-5p, hsa-miR-149-3p, hsa-miR-149-5p, hsa-miR-1537-3p, hsa-miR-155-5p, hsa-miR-15a-3p, hsa-miR-1827, hsa-miR-185-5p, hsa-miR-186-5p, hsa-miR-18a-3p, hsa-miR-191-5p, hsa-miR-1915-3p, hsa-miR-192-5p, hsa-miR-202-3p,
hsa-miR-203a-3p, hsa-miR-203b-3p, hsa-miR-2052, hsa-miR-21-5p, hsa-miR-2116-5p, hsa-miR-215-5p, hsa-miR-216a-3p, hsa-miR-219a-1-3p, hsa-miR-22-3p, hsa-miR-22-5p, hsa-miR-221-3p, hsa-miR-221-5p, hsa-miR-223-3p, hsa-miR-23a-3p, hsa-miR-24-3p, hsa-miR-2467-3p, hsa-miR-26a-1-3p, hsa-miR-26a-2-3p, hsa-miR-26a-5p, hsa-miR-30a-5p, hsa-miR-30b-3p, hsa-miR-30b-5p, hsa-miR-30c-5p, hsa-miR-30d-5p, hsa-miR-30e-5p,
hsa-miR-3116, hsa-miR-3117-5p, hsa-miR-3121-3p, hsa-miR-3150b-3p, hsa-miR-3164, hsa-miR-3183, hsa-miR-3184-5p, hsa-miR-3187-3p, hsa-miR-3192-5p, hsa-miR-331-5p, hsa-miR-335-3p, hsa-miR-335-5p, hsa-miR-33a-3p, hsa-miR-34a-5p, hsa-miR-34b-3p, hsa-miR-34c-5p, hsa-miR-3613-3p, hsa-miR-3619-3p, hsa-miR-3658, hsa-miR-365a-3p, hsa-miR-367-5p, hsa-miR-3681-3p, hsa-miR-3683, hsa-miR-3689a-3p, hsa-miR-3689b-3p,
hsa-miR-3689c, hsa-miR-371a-5p, hsa-miR-371b-5p, hsa-miR-372-5p, hsa-miR-373-5p, hsa-miR-374a-3p, hsa-miR-374a-5p, hsa-miR-375-3p, hsa-miR-378a-5p, hsa-miR-382-3p, hsa-miR-383-5p, hsa-miR-3915, hsa-miR-3929, hsa-miR-3934-5p, hsa-miR-412-3p, hsa-miR-421, hsa-miR-423-5p, hsa-miR-4252, hsa-miR-4254, hsa-miR-4255, hsa-miR-4284, hsa-miR-4302, hsa-miR-4306, hsa-miR-431-5p, hsa-miR-4311,
hsa-miR-432-5p, hsa-miR-4326, hsa-miR-4330, hsa-miR-4418, hsa-miR-4421, hsa-miR-4434, hsa-miR-4435, hsa-miR-4438, hsa-miR-4458, hsa-miR-4477a, hsa-miR-4478, hsa-miR-4500, hsa-miR-450a-5p, hsa-miR-4510, hsa-miR-4516, hsa-miR-451a, hsa-miR-4529-5p, hsa-miR-4635, hsa-miR-4638-5p, hsa-miR-4640-5p, hsa-miR-4644, hsa-miR-4649-3p, hsa-miR-4677-5p, hsa-miR-4678, hsa-miR-4680-5p,
hsa-miR-4688, hsa-miR-4689, hsa-miR-4695-3p, hsa-miR-4696, hsa-miR-4701-5p, hsa-miR-4717-5p, hsa-miR-4722-3p, hsa-miR-4722-5p, hsa-miR-4723-3p, hsa-miR-4726-3p, hsa-miR-4726-5p, hsa-miR-4728-5p, hsa-miR-4738-3p, hsa-miR-4753-3p, hsa-miR-4755-3p, hsa-miR-4757-5p, hsa-miR-4762-5p, hsa-miR-4768-3p, hsa-miR-4768-5p, hsa-miR-4784, hsa-miR-4793-5p, hsa-miR-4795-3p, hsa-miR-485-5p, hsa-miR-486-3p, hsa-miR-495-3p,
hsa-miR-506-5p, hsa-miR-509-3-5p, hsa-miR-509-5p, hsa-miR-5094, hsa-miR-510-3p, hsa-miR-513c-5p, hsa-miR-514b-5p, hsa-miR-515-5p, hsa-miR-5192, hsa-miR-5197-5p, hsa-miR-519d-5p, hsa-miR-519e-5p, hsa-miR-526b-5p, hsa-miR-544a, hsa-miR-548ae-3p, hsa-miR-548ah-3p, hsa-miR-548aj-3p, hsa-miR-548am-3p, hsa-miR-548aq-3p, hsa-miR-548at-3p, hsa-miR-548ay-3p, hsa-miR-548az-5p, hsa-miR-548j-3p, hsa-miR-548n, hsa-miR-548s,
hsa-miR-548t-5p, hsa-miR-548x-3p, hsa-miR-5582-3p, hsa-miR-561-3p, hsa-miR-5680, hsa-miR-5688, hsa-miR-5694, hsa-miR-5695, hsa-miR-5699-3p, hsa-miR-570-3p, hsa-miR-5701, hsa-miR-5703, hsa-miR-5704, hsa-miR-574-5p, hsa-miR-578, hsa-miR-588, hsa-miR-6127, hsa-miR-6129, hsa-miR-6130, hsa-miR-6133, hsa-miR-616-5p, hsa-miR-619-3p, hsa-miR-619-5p, hsa-miR-627-3p, hsa-miR-628-5p,
hsa-miR-630, hsa-miR-640, hsa-miR-6504-3p, hsa-miR-6508-3p, hsa-miR-6509-5p, hsa-miR-653-5p, hsa-miR-663a, hsa-miR-665, hsa-miR-6720-3p, hsa-miR-6727-3p, hsa-miR-6731-3p, hsa-miR-6733-3p, hsa-miR-6741-3p, hsa-miR-6743-5p, hsa-miR-6744-3p, hsa-miR-6747-3p, hsa-miR-6760-5p, hsa-miR-6764-5p, hsa-miR-6769b-3p, hsa-miR-6779-5p, hsa-miR-6780a-3p, hsa-miR-6780a-5p, hsa-miR-6785-5p, hsa-miR-6790-3p, hsa-miR-6799-5p,
hsa-miR-6807-5p, hsa-miR-6808-5p, hsa-miR-6809-3p, hsa-miR-6817-3p, hsa-miR-6820-3p, hsa-miR-6821-3p, hsa-miR-6833-3p, hsa-miR-6840-3p, hsa-miR-6858-5p, hsa-miR-6867-5p, hsa-miR-6873-3p, hsa-miR-6873-5p, hsa-miR-6878-3p, hsa-miR-6878-5p, hsa-miR-6881-3p, hsa-miR-6883-5p, hsa-miR-6884-5p, hsa-miR-6888-5p, hsa-miR-6890-3p, hsa-miR-6893-5p, hsa-miR-7106-5p, hsa-miR-7110-3p, hsa-miR-7111-3p, hsa-miR-7151-3p, hsa-miR-7156-3p,
hsa-miR-7158-3p, hsa-miR-7160-5p, hsa-miR-764, hsa-miR-7851-3p, hsa-miR-7855-5p, hsa-miR-7977, hsa-miR-8055, hsa-miR-892c-5p, hsa-miR-9-5p, hsa-miR-940, hsa-miR-98-5p, hsa-miR-99a-5p
